post-translational protein targeting to endoplasmic reticulum membrane
Caenorhabditis elegans, Gene Ontology annotations

The targeting of proteins to a membrane that occurs after their translation. Some secretory proteins exhibit posttranslational transport into the endoplasmic reticulum (ER) lumen: they are synthesized in their entirety on free cytosolic ribosomes and then released into the cytosol, where they are bound by chaperones which keep them in an unfolded state, and subsequently are translocated across the ER membrane.

Identifier: GO:0006620
Synonyms: posttranslational endoplasmic reticulum membrane targeting; posttranslational endoplasmic reticulum protein-membrane targeting; posttranslational protein endoplasmic reticulum membrane targeting; posttranslational protein targeting to endoplasmic reticulum membrane; posttranslational protein targeting to ER membrane; SRP-independent endoplasmic reticulum protein-membrane targeting
Parent terms: is a protein targeting to membrane; is a protein targeting to ER
Child terms with annotated genes: post-translational protein targeting to membrane, translocation (4)
Aspect: biological process
Evidence codes: IBA biological aspect of ancestor

Genes annotated directly (2):
- dnj-29 (J domain-containing protein): involved in, IBA
- sgt-1 (SGTA homodimerization domain-containing protein): involved in, IBA

Further genes annotated to more specific terms (4):
sec-61.G, sec-61.B, sec-62, sec-61.A
